Organism: Schizosaccharomyces pombe
Source: PomBase single-locus phenotype annotations

Genes whose perturbation gives this phenotype (1):
- clr3 (class 2 histone deacetylase Clr3): clr3delta (deletion, Chromatin immunoprecipitation experiment) PMID:41786738

Phenotype: FYPO:0010073
Identifier: FYPO:0010073
